# response to X-ray

Organism: Gallus gallus
Source: Gene Ontology annotations
Aspect: biological process
Evidence codes: IBA biological aspect of ancestor; IEA electronic annotation

Any process that results in a change in state or activity of a cell or an organism (in terms of movement, secretion, enzyme production, gene expression, etc.) as a result of X-ray radiation. An X-ray is a form of electromagnetic radiation with a wavelength in the range of 10 nanometers to 100 picometers (corresponding to frequencies in the range 30 PHz to 3 EHz).

Genes annotated directly (3):
- XRCC4 (X-ray repair cross complementing 4): involved in, IBA; IEA
- LIG4 (DNA ligase 4): involved in, IEA
- BLM (Bloom syndrome RecQ like helicase): involved in, IEA

Further genes annotated to more specific terms (4):
SFRP2, SFRP1, NUCKS1, ATM

Identifier: GO:0010165
Synonyms: response to X-ray radiation stimulus
Parent terms: is a response to ionizing radiation
Child terms with annotated genes: cellular response to X-ray (4)
